# Cbz-val-phe-H

Organism: Homo sapiens
Source: DSigDB
Evidence: PubChem bioassay activity

Targets (2):
- CYP3A4 (cytochrome P450 family 3 subfamily A member 4): Potency 6.3096 uM
- DRD1 (dopamine receptor D1): Potency 2.0595 uM
